Factor: SOX2 (SRY-box transcription factor 2) (part 1 of 7)
Species: Homo sapiens
Database: GTRD 20.06
Method: at least one ChIP-seq meta-cluster of the factor in the promoter, -1000 to +100 bp from the transcription start site

Bound genes (17981):
A2M, A2ML1, A2MP1, A4GALT, AAAS, AACS, AACSP1, AADACL3, AADACP1, AADAT, AAGAB, AAK1, AAMDC, AAMP, AANAT, AAR2, AARS1, AARS2, AARSD1, AASDH, AASDHPPT, AASS, AATBC, AATF, ABAT,
ABCA1, ABCA10, ABCA11P, ABCA13, ABCA15P, ABCA17P, ABCA3, ABCA4, ABCA5, ABCA6, ABCA7, ABCA9, ABCB10, ABCB4, ABCB5, ABCB7, ABCB8, ABCB9, ABCC10, ABCC2, ABCC3, ABCC4, ABCC5, ABCC5-AS1, ABCC9,
ABCD3, ABCD4, ABCE1, ABCE1P1, ABCF1, ABCF2, ABCF3, ABCG1, ABHD10, ABHD11, ABHD12, ABHD12B, ABHD15, ABHD16A, ABHD17B, ABHD17C, ABHD18, ABHD2, ABHD5, ABHD6, ABI1, ABI2, ABI3BP, ABITRAM, ABL1,
ABL2, ABLIM1, ABLIM2, ABLIM3, ABR, ABRACL, ABRAXAS1, ABRAXAS1P1, ABT1, ABTB2, ABTB3, AC000035.1, AC002128.2, AC002310.2, AC002310.4, AC002456.1, AC002470.1, AC002480.1, AC002480.2, AC003009.1, AC003685.1, AC003982.1, AC003991.1, AC004053.1, AC004054.1,
AC004069.1, AC004160.1, AC004257.1, AC004494.1, AC004584.3, AC004771.3, AC004771.4, AC004803.1, AC004830.2, AC004837.2, AC004839.2, AC004852.2, AC004870.2, AC004870.4, AC004895.1, AC004943.1, AC004946.2, AC005008.2, AC005013.1, AC005034.3, AC005070.3, AC005072.1, AC005100.1, AC005154.3, AC005225.2,
AC005229.4, AC005256.1, AC005288.1, AC005332.1, AC005332.4, AC005332.6, AC005342.1, AC005381.1, AC005394.1, AC005486.1, AC005523.1, AC005537.1, AC005540.1, AC005592.1, AC005614.1, AC005618.1, AC005625.1, AC005692.2, AC005696.1, AC005740.4, AC005753.1, AC005757.1, AC005759.1, AC005828.4, AC005863.1,
AC005906.2, AC005908.2, AC005920.1, AC005972.1, AC005972.3, AC006026.3, AC006116.6, AC006159.1, AC006159.2, AC006238.1, AC006249.1, AC006299.1, AC006449.6, AC006483.2, AC006504.7, AC006511.4, AC006974.2, AC007014.2, AC007029.1, AC007036.3, AC007038.2, AC007218.1, AC007250.1, AC007285.2, AC007342.5,
AC007347.1, AC007405.3, AC007463.1, AC007601.2, AC007610.2, AC007620.3, AC007663.3, AC007686.2, AC007749.1, AC007787.1, AC007848.2, AC007849.1, AC007879.2, AC007881.3, AC007950.2, AC007952.6, AC007993.2, AC007996.1, AC008033.3, AC008040.5, AC008060.2, AC008080.3, AC008277.1, AC008280.3, AC008403.3,
AC008406.1, AC008406.3, AC008438.2, AC008443.3, AC008443.4, AC008522.1, AC008543.5, AC008572.1, AC008652.1, AC008655.2, AC008667.1, AC008686.1, AC008734.2, AC008735.2, AC008738.1, AC008738.6, AC008764.6, AC008870.2, AC008875.1, AC008895.1, AC008897.2, AC008937.1, AC008957.2, AC008972.1, AC008991.1,
AC009041.1, AC009055.2, AC009061.1, AC009088.3, AC009097.4, AC009110.1, AC009119.2, AC009126.1, AC009127.1, AC009133.2, AC009133.4, AC009148.1, AC009163.7, AC009229.3, AC009271.1, AC009309.1, AC009320.1, AC009403.2, AC009446.1, AC009495.1, AC009509.2, AC009511.2, AC009654.1, AC009754.1, AC009812.1,
AC009951.5, AC009961.1, AC009975.2, AC010163.1, AC010198.1, AC010201.1, AC010205.1, AC010271.2, AC010273.2, AC010280.1, AC010319.3, AC010326.3, AC010327.5, AC010333.3, AC010336.1, AC010401.1, AC010401.2, AC010424.3, AC010445.1, AC010487.3, AC010504.1, AC010542.2, AC010547.2, AC010654.1, AC010680.1,
AC010735.2, AC010745.2, AC010761.2, AC010761.5, AC010761.6, AC010768.4, AC010894.3, AC010907.1, AC010976.1, AC010980.1, AC010982.1, AC010997.3, AC010997.5, AC011333.1, AC011352.1, AC011352.3, AC011389.2, AC011445.2, AC011466.1, AC011473.3, AC011481.1, AC011498.1, AC011518.1, AC011632.1, AC011700.1,
AC011731.1, AC011815.1, AC011815.2, AC011840.3, AC011891.2, AC012038.1, AC012081.1, AC012150.1, AC012181.1, AC012181.2, AC012306.2, AC012313.7, AC012313.9, AC012358.3, AC012363.2, AC012366.1, AC012368.1, AC012409.1, AC012409.4, AC012485.1, AC012501.2, AC012507.3, AC012508.1, AC012508.2, AC012564.1,
AC012615.1, AC012668.2, AC012676.3, AC013394.1, AC013451.2, AC013546.1, AC013549.3, AC013553.4, AC013565.3, AC013724.1, AC013726.1, AC013727.1, AC013762.1, AC015540.1, AC015674.1, AC015712.7, AC015795.1, AC015802.4, AC015802.5, AC015813.1, AC015849.2, AC015871.4, AC015878.2, AC015911.2, AC015912.1,
AC015912.3, AC016027.1, AC016257.1, AC016383.1, AC016405.1, AC016405.2, AC016556.1, AC016590.3, AC016597.2, AC016700.3, AC016738.1, AC016773.1, AC016813.1, AC016831.1, AC016831.5, AC017015.2, AC017053.1, AC017083.1, AC017116.1, AC018410.2, AC018511.1, AC018541.1, AC018557.2, AC018607.1, AC018653.1,
AC018653.3, AC018680.1, AC018716.1, AC018730.1, AC018926.1, AC018953.1, AC019131.1, AC019193.3, AC019209.1, AC019254.2, AC019349.1, AC020551.1, AC020558.1, AC020656.2, AC020905.1, AC020910.5, AC020922.4, AC020978.5, AC021016.3, AC021188.1, AC021439.1, AC021739.2, AC022007.1, AC022079.2, AC022098.4,
AC022140.1, AC022146.2, AC022154.1, AC022167.1, AC022182.1, AC022306.2, AC022336.2, AC022364.1, AC022447.6, AC022498.1, AC022509.4, AC022511.1, AC022613.2, AC022679.2, AC022706.1, AC022916.1, AC023137.1, AC023310.4, AC023389.1, AC023481.1, AC023509.3, AC023669.1, AC023790.2, AC023830.2, AC023906.2,
AC023983.1, AC024267.6, AC024361.1, AC024575.1, AC024909.1, AC025165.5, AC025262.1, AC025265.3, AC025271.3, AC025287.2, AC025370.1, AC025423.1, AC025437.3, AC025437.4, AC025465.1, AC025465.3, AC025539.1, AC025766.1, AC025773.1, AC025810.1, AC025946.1, AC026191.1, AC026202.2, AC026316.2, AC026367.3,
AC026368.1, AC026458.2, AC026462.4, AC026470.2, AC026471.1, AC026620.1, AC026691.1, AC026726.1, AC026765.2, AC026785.3, AC026803.2, AC026950.2, AC027031.2, AC027088.2, AC027237.4, AC027288.1, AC027307.1, AC027307.3, AC027335.1, AC027343.1, AC027451.1, AC027644.3, AC027682.6, AC027702.1, AC027763.2,
AC027807.2, AC034102.3, AC034154.1, AC034198.2, AC034206.1, AC034223.1, AC034234.1, AC034238.2, AC037486.1, AC039056.2, AC040174.2, AC040904.1, AC040914.1, AC044849.1, AC048341.2, AC048387.1, AC051619.4, AC051619.8, AC053503.5, AC055717.2, AC055764.2, AC062015.1, AC064802.1, AC064807.4, AC064836.3,
AC066595.1, AC066612.2, AC067747.1, AC067750.1, AC067817.1, AC067852.3, AC067930.1, AC068205.1, AC068205.2, AC068389.2, AC068413.1, AC068418.1, AC068473.5, AC068483.1, AC068675.1, AC068724.1, AC068768.1, AC068790.6, AC068792.1, AC068831.6, AC068944.1, AC069148.1, AC069185.1, AC069213.1, AC072062.1,
AC073050.1, AC073071.1, AC073263.2, AC073283.2, AC073288.1, AC073311.1, AC073389.1, AC073508.3, AC073842.1, AC073842.2, AC073896.4, AC073912.2, AC073957.1, AC074011.1, AC074032.1, AC074044.1, AC074050.2, AC074135.1, AC074194.1, AC074286.1, AC074344.2, AC078802.1, AC078842.1, AC078846.1, AC078850.2,
AC078880.2, AC078889.1, AC078929.1, AC079248.1, AC079298.2, AC079305.1, AC079305.3, AC079336.1, AC079414.3, AC079447.1, AC079598.1, AC079760.1, AC079834.2, AC079866.2, AC079896.1, AC079988.1, AC080011.1, AC080013.5, AC080078.1, AC083799.1, AC083801.2, AC083843.2, AC083880.1, AC084018.2, AC084036.1,
AC084116.1, AC084117.1, AC084125.1, AC084211.1, AC084262.1, AC084346.1, AC084706.1, AC084781.2, AC084782.1, AC084882.1, AC087190.2, AC087235.2, AC087239.1, AC087277.2, AC087388.1, AC087392.5, AC087393.2, AC087439.1, AC087521.3, AC087623.1, AC087623.2, AC087749.2, AC087752.3, AC087854.1, AC089998.2,
AC089999.1, AC090138.1, AC090150.2, AC090198.1, AC090206.1, AC090360.1, AC090409.2, AC090515.5, AC090518.1, AC090527.3, AC090539.1, AC090559.2, AC090572.3, AC090589.2, AC090607.5, AC090679.2, AC090692.1, AC090791.1, AC090826.2, AC090844.2, AC090912.3, AC090922.1, AC090948.2, AC090952.2, AC091062.1,
AC091179.1, AC091185.1, AC091212.1, AC091271.1, AC091493.1, AC091820.2, AC091891.1, AC091946.1, AC091962.1, AC091965.1, AC091965.4, AC092139.1, AC092143.2, AC092155.1, AC092171.4, AC092265.1, AC092279.1, AC092295.1, AC092431.1, AC092468.1, AC092634.4, AC092673.1, AC092675.1, AC092720.1, AC092794.2,
AC092807.2, AC092807.3, AC092810.3, AC092925.1, AC092941.1, AC092941.2, AC092944.1, AC092954.1, AC092954.2, AC092958.2, AC092966.1, AC092994.1, AC093117.1, AC093152.1, AC093249.2, AC093503.1, AC093503.2, AC093512.1, AC093607.1, AC093620.1, AC093627.3, AC093702.1, AC093843.1, AC093904.4, AC093915.1,
AC096669.1, AC096947.1, AC097372.1, AC097487.1, AC097532.2, AC097658.2, AC097713.1, AC097716.1, AC098850.2, AC098868.1, AC098934.4, AC099343.2, AC099508.1, AC099508.2, AC099509.2, AC099524.1, AC099550.1, AC099554.1, AC099786.1, AC099811.4, AC099811.5, AC100778.2, AC100778.3, AC100791.2, AC100791.3,
AC100810.3, AC100827.4, AC100832.2, AC100835.1, AC100871.2, AC102941.1, AC103591.3, AC103702.1, AC103703.1, AC103724.3, AC103879.1, AC103925.1, AC103952.1, AC104123.1, AC104135.1, AC104187.1, AC104211.3, AC104260.1, AC104365.3, AC104461.1, AC104472.1, AC104506.1, AC104534.1, AC104564.2, AC104564.4,
AC104623.1, AC104640.1, AC104653.2, AC104662.2, AC104667.1, AC104695.4, AC104777.1, AC104823.1, AC104825.1, AC104836.1, AC104961.1, AC104964.2, AC104984.2, AC104985.1, AC104985.2, AC105020.2, AC105105.3, AC105137.2, AC105271.1, AC105275.1, AC105390.1, AC105398.1, AC105460.1, AC105935.1, AC106028.2,
AC106037.2, AC106037.3, AC106706.1, AC106795.2, AC106799.1, AC106858.1, AC106870.1, AC106871.1, AC106873.1, AC106874.1, AC106895.1, AC107072.1, AC107294.3, AC107373.2, AC107463.1, AC107926.1, AC108025.1, AC108037.1, AC108134.2, AC108134.3, AC108136.1, AC108142.1, AC108448.1, AC108449.3, AC108463.2,
AC108751.4, AC108752.1, AC108868.2, AC109322.1, AC109464.1, AC109597.2, AC110058.1, AC110285.6, AC110716.1, AC110760.1, AC110769.2, AC110792.2, AC111170.1, AC112236.2, AC112495.1, AC112907.1, AC112907.3, AC113146.1, AC113167.1, AC113347.4, AC113398.2, AC114401.1, AC114488.3, AC114814.1, AC114956.1,
AC114956.3, AC115622.1, AC116025.2, AC116312.1, AC116348.3, AC116351.2, AC117383.1, AC117386.2, AC117394.2, AC117944.1, AC117945.1, AC118553.1, AC118754.2, AC119427.1, AC119677.1, AC120024.1, AC120498.9, AC121761.2, AC122108.2, AC123595.1, AC123595.2, AC124067.4, AC124276.1, AC124290.2, AC124861.1,
AC125494.1, AC125603.1, AC125613.1, AC126177.8, AC126407.1, AC126696.1, AC127002.2, AC127496.5, AC128709.3, AC129492.2, AC130343.2, AC130710.1, AC130895.1, AC131094.1, AC131210.1, AC131212.1, AC131235.3, AC131254.2, AC131391.1, AC132872.1, AC133480.1, AC133550.3, AC133552.5, AC134043.2, AC134349.1,
AC134682.1, AC134772.1, AC135048.3, AC135050.1, AC135050.5, AC135178.4, AC135279.4, AC135371.1, AC135895.1, AC137590.2, AC137630.3, AC139149.1, AC139530.1, AC139768.1, AC140118.1, AC142472.1, AC144450.1, AC144836.1, AC145207.7, AC145285.3, AC145285.6, AC231533.1, AC233992.3, AC239800.2, AC239868.3,
AC242426.2, AC242426.3, AC243547.2, AC243585.2, AC243830.2, AC243960.1, AC244093.3, AC244517.11, AC245014.1, AC245014.3, AC245052.1, AC245519.2, AC246785.3, ACAA1, ACAA2, ACACA, ACACB, ACAD10, ACAD11, ACAD8, ACAD9, ACADM, ACADS, ACADSB, ACADVL,
ACAP2, ACAP3, ACAT1, ACAT2, ACBD3, ACBD4, ACBD5, ACBD7, ACCS, ACD, ACE2, ACER2, ACER3, ACIN1, ACKR2, ACKR3, ACLY, ACNATP, ACO2, ACOT13, ACOT2, ACOT6, ACOT7, ACOT8, ACOT9,
ACOX1, ACOX2, ACOX3, ACP1, ACP2, ACP3, ACP6, ACP7, ACSBG1, ACSBG2, ACSF3, ACSL1, ACSL3, ACSL4, ACSL6-AS1, ACSM1, ACSM2B, ACSM3, ACSS1, ACSS2, ACSS3, ACTA2, ACTB, ACTG1, ACTG1P25,
ACTL6A, ACTL6B, ACTMAP, ACTN1, ACTN1-DT, ACTN3, ACTN4, ACTR10, ACTR1A, ACTR1B, ACTR2, ACTR3, ACTR3-AS1, ACTR5, ACTR6, ACTR8, ACVR1, ACVR1B, ACVR1C, ACVR2A, ACVR2B-AS1, ACY1, ACY3, ACYP1, ACYP2,
AD000671.3, ADA2, ADAD2, ADAM10, ADAM12, ADAM15, ADAM17, ADAM20P1, ADAM22, ADAM28, ADAM3A, ADAM8, ADAM9, ADAMTS1, ADAMTS10, ADAMTS15, ADAMTS16, ADAMTS16-DT, ADAMTS17, ADAMTS19, ADAMTS20, ADAMTS3, ADAMTS6, ADAMTS7, ADAMTS7P4,
ADAMTS9-AS1, ADAMTSL1, ADAMTSL2, ADAMTSL3, ADAMTSL5, ADAP1, ADAP2, ADAR, ADARB2, ADAT1, ADAT2, ADAT3, ADCK1, ADCK2, ADCK5, ADCY3, ADCY5, ADCY6, ADCY6-DT, ADCY9, ADD1, ADD2, ADD3, ADD3-AS1, ADGB,
ADGRA1, ADGRA2, ADGRA3, ADGRB2, ADGRB3, ADGRE2, ADGRE5, ADGRF1, ADGRF3, ADGRF4, ADGRG1, ADGRG6, ADGRG7, ADGRL1, ADGRL1-AS1, ADGRL2, ADGRL3, ADGRL4, ADGRV1, ADH1B, ADH1C, ADH4, ADH5, ADH7, ADHFE1,
ADIPOR2, ADISSP, ADK, ADM, ADM5, ADNP, ADNP2, ADO, ADORA1, ADORA2A, ADPGK, ADPGK-AS1, ADPRHL1, ADPRM, ADPRS, ADRA1A, ADRB2, ADRM1, ADSL, ADSS2, ADTRP, AEN, AF096876.1, AF107885.2, AF111167.1,
AF111169.2, AF121898.1, AF129075.2, AF129408.1, AF131215.2, AF131215.6, AF131216.4, AF213884.3, AF240627.1, AF279873.3, AFAP1, AFAP1L1, AFDN, AFF1, AFF3, AFF4, AFF4-DT, AFG1L, AFG2A, AFG2B, AFG3L2, AFMID, AFP, AFTPH, AGA,
AGA-DT, AGAP1, AGAP1-IT1, AGAP2, AGAP2-AS1, AGAP3, AGBL1-AS1, AGBL2, AGBL3, AGBL4-AS1, AGBL5, AGBL5-AS1, AGFG1, AGFG2, AGGF1, AGGF1P9, AGK, AGK-DT, AGL, AGMO, AGO1, AGO3, AGO4, AGPAT1, AGPAT2,
AGPAT3, AGPAT4, AGPAT5, AGPAT5P1, AGPS-DT, AGR2, AGR3, AGRN, AGTPBP1, AGTRAP, AHCTF1, AHCY, AHCYL1, AHCYL2, AHI1, AHI1-DT, AHNAK2, AHSA1, AHSA2P, AIDA, AIF1L, AIFM1, AIFM2, AIG1, AIG1P1,
AIMP1, AIMP2, AIP, AIRIM, AJ003147.1, AJ003147.2, AJ009632.2, AJAP1, AJUBA, AK2, AK3, AK4, AK5, AK6, AK7, AK9, AKAIN1, AKAP1, AKAP10, AKAP11, AKAP12, AKAP13, AKAP19, AKAP2, AKAP3,
AKAP6, AKAP7, AKAP8L, AKAP9, AKIP1, AKIRIN1, AKIRIN2, AKNAD1, AKR1A1, AKR1B1, AKR1C2, AKR1C3, AKR1D1, AKR1E2, AKT1S1, AKT2, AKTIP, AL008635.1, AL008721.2, AL008726.1, AL009181.1, AL020994.1, AL020997.2, AL021408.1, AL021878.2,
AL022157.1, AL022313.2, AL022318.1, AL022322.2, AL022323.3, AL023581.1, AL023803.3, AL023806.1, AL023881.1, AL031432.3, AL031665.2, AL031666.3, AL031710.2, AL031714.1, AL031773.1, AL031848.1, AL031848.2, AL033384.1, AL033528.2, AL033539.1, AL034428.1, AL034548.1, AL035404.2, AL035425.3, AL035701.1,
AL049536.1, AL049555.1, AL049597.2, AL049651.2, AL049780.2, AL049794.2, AL049812.2, AL049840.4, AL049840.5, AL049874.3, AL050327.1, AL050343.2, AL050402.1, AL078587.1, AL078605.1, AL079343.1, AL080276.2, AL096828.2, AL096869.3, AL109614.1, AL109811.4, AL109976.1, AL110115.2, AL110292.1, AL110505.1,
AL117332.1, AL117336.1, AL117378.1, AL118558.3, AL121672.1, AL121759.2, AL121761.1, AL121790.2, AL121796.1, AL121820.2, AL121917.2, AL121929.2, AL121944.1, AL121985.1, AL121987.1, AL121989.1, AL132655.3, AL132712.1, AL132801.1, AL132857.1, AL132875.2, AL133304.1, AL133304.3, AL133342.1, AL133387.1,
AL133467.2, AL133551.1, AL135818.2, AL135905.1, AL135910.1, AL136295.7, AL136298.1, AL136301.1, AL136307.1, AL136309.4, AL136361.1, AL136369.2, AL136982.7, AL137009.1, AL137027.1, AL137060.3, AL137071.1, AL137078.2, AL137796.1, AL137798.1, AL137802.2, AL137856.1, AL138689.1, AL138760.1, AL138762.1,
AL138767.1, AL138831.1, AL138831.2, AL138895.1, AL138899.1, AL138916.1, AL139002.1, AL139035.1, AL139099.4, AL139124.1, AL139130.1, AL139240.1, AL139246.5, AL139280.1, AL139288.1, AL139412.1, AL139807.1, AL157392.3, AL157392.5, AL157400.5, AL157813.1, AL157904.1, AL158152.2, AL158207.2, AL158211.4,
AL158801.3, AL158835.2, AL160291.1, AL160408.2, AL160411.1, AL161457.1, AL161640.1, AL161668.1, AL161729.1, AL161756.1, AL161757.2, AL161782.1, AL161785.3, AL161937.1, AL162171.1, AL162274.1, AL162311.3, AL162391.1, AL162394.1, AL162408.1, AL162412.1, AL162591.2, AL162724.1, AL163953.1, AL353612.1,
AL353614.1, AL353622.2, AL353651.1, AL353708.1, AL353708.3, AL353732.1, AL353743.2, AL353747.2, AL353771.1, AL353801.3, AL353803.4, AL354674.1, AL354821.1, AL354861.2, AL354861.3, AL354892.1, AL354919.2, AL354950.1, AL354977.2, AL355001.2, AL355075.3, AL355075.4, AL355102.3, AL355297.2, AL355297.3,
AL355312.2, AL355483.2, AL355526.1, AL356019.1, AL356133.2, AL356309.1, AL356310.1, AL356421.2, AL356441.1, AL356488.2, AL356489.2, AL356859.1, AL357033.3, AL357054.4, AL357078.1, AL357314.1, AL357793.1, AL358072.1, AL358472.4, AL358473.1, AL358790.1, AL358933.1, AL359182.1, AL359258.2, AL359397.1,
AL359458.1, AL359555.1, AL359693.1, AL359710.1, AL359752.1, AL359878.1, AL359979.1, AL360012.1, AL360182.2, AL360268.1, AL360268.2, AL365184.1, AL365255.1, AL365436.2, AL389889.1, AL390856.1, AL391069.3, AL391095.1, AL391497.1, AL391863.2, AL391869.1, AL392023.1, AL392046.1, AL392083.1, AL392086.1,
AL392089.1, AL392172.1, AL442125.1, AL442128.2, AL445123.1, AL445190.1, AL445193.2, AL445218.1, AL449266.1, AL450270.1, AL450344.3, AL450468.2, AL450990.1, AL450992.1, AL451007.2, AL451042.1, AL451048.1, AL451069.2, AL451085.1, AL451105.2, AL451137.2, AL512306.3, AL512408.1, AL512598.1, AL512604.3,
AL512625.2, AL513211.1, AL513320.1, AL513324.1, AL513348.1, AL583722.1, AL583810.3, AL589935.1, AL589990.1, AL590068.1, AL590302.1, AL590483.1, AL590714.1, AL590727.1, AL590787.1, AL590822.1, AL590867.1, AL591030.1, AL591167.1, AL591222.1, AL591503.1, AL591742.2, AL592071.1, AL592146.1, AL592295.4,
AL592301.1, AL592402.1, AL592430.2, AL592431.1, AL592431.2, AL596244.1, AL603840.1, AL606537.1, AL606970.1, AL627171.1, AL645608.1, AL645608.8, AL645939.4, AL645941.1, AL662844.4, AL672277.1, AL683813.1, AL683887.1, AL691403.2, AL691482.3, AL731555.1, AL731571.1, AL731577.2, AL732314.6, AL772202.1,
AL772337.2, AL807740.1, AL807752.5, ALAD, ALB, ALCAM, ALDH16A1, ALDH18A1, ALDH1A1, ALDH1A2, ALDH1A3, ALDH1L2, ALDH2, ALDH3A1, ALDH3A2, ALDH3B1, ALDH3B2, ALDH4A1, ALDH5A1, ALDH6A1, ALDH7A1, ALDH9A1, ALDOA, ALDOC, ALG1,
ALG10, ALG10B, ALG11, ALG12, ALG13, ALG14, ALG1L1P, ALG1L9P, ALG2, ALG3, ALG5, ALG6, ALG8, ALG9, ALK, ALKAL2, ALKBH1, ALKBH2, ALKBH3, ALKBH3-AS1, ALKBH4, ALKBH5, ALKBH6, ALKBH7, ALKBH8,
ALMS1, ALMS1-IT1, ALMS1P1, ALOX12B, ALOX15P2, ALOXE3, ALPK1, ALPK2, ALPL, ALS2, ALX3, ALYREF, AMACR, AMBRA1, AMD1, AMDHD1, AMER1, AMIGO3, AMMECR1L, AMN, AMN1, AMN1-AS1, AMOT, AMOTL1, AMOTL2,
AMPD3, AMPH, AMT, AMZ2, ANAPC1, ANAPC10, ANAPC11, ANAPC13, ANAPC15, ANAPC16, ANAPC2, ANAPC4, ANAPC5, ANAPC7, ANG, ANGEL1, ANGEL2, ANGPT1, ANGPTL1, ANGPTL2, ANK2, ANK3, ANKDD1B, ANKEF1, ANKFN1,
ANKFY1, ANKH, ANKHD1, ANKHD1-DT, ANKHD1-EIF4EBP3, ANKIB1, ANKLE2, ANKMY1, ANKMY2, ANKRA2, ANKRD1, ANKRD10, ANKRD11, ANKRD11-AS2, ANKRD11-AS3, ANKRD11-DT, ANKRD12, ANKRD13A, ANKRD13C, ANKRD13C-DT, ANKRD13D, ANKRD16, ANKRD17, ANKRD17-DT, ANKRD18B,
ANKRD20A5P, ANKRD22, ANKRD24, ANKRD27, ANKRD28, ANKRD29, ANKRD34A, ANKRD34C-AS1, ANKRD35, ANKRD36, ANKRD36B, ANKRD36BP2, ANKRD36C, ANKRD37, ANKRD40, ANKRD40CL, ANKRD42, ANKRD42-DT, ANKRD44, ANKRD46, ANKRD49, ANKRD50, ANKRD52, ANKRD53, ANKRD54,
ANKRD6, ANKRD60, ANKRD62, ANKRD65, ANKRD9, ANKS1A, ANKS1B, ANKS3, ANKUB1, ANKZF1, ANLN, ANO1, ANO10, ANO2, ANO3, ANO4, ANO6, ANO7, ANO8, ANP32A, ANP32AP1, ANP32B, ANP32E, ANTKMT, ANTXR1,
ANTXR2, ANTXRL, ANXA1, ANXA11, ANXA2, ANXA2R, ANXA3, ANXA4, ANXA5, ANXA6, ANXA7, AOAH, AOPEP, AP000347.2, AP000350.5, AP000350.6, AP000432.1, AP000640.1, AP000692.2, AP000697.1, AP000757.2, AP000769.2, AP000781.1, AP000786.1, AP000793.1,
AP000879.2, AP000915.2, AP000941.1, AP001007.2, AP001020.2, AP001062.2, AP001094.2, AP001107.3, AP001107.5, AP001160.2, AP001160.3, AP001172.1, AP001178.1, AP001178.2, AP001178.3, AP001267.1, AP001267.2, AP001267.4, AP001269.4, AP001271.1, AP001372.1, AP001412.1, AP001432.1, AP001434.1, AP001437.1,
AP001439.1, AP001453.2, AP001476.2, AP001496.2, AP001893.3, AP001922.3, AP001922.6, AP001970.1, AP001972.1, AP002336.1, AP002358.1, AP002433.1, AP002439.1, AP002478.2, AP002840.2, AP002856.2, AP003068.1, AP003123.1, AP003174.1, AP003393.1, AP003396.3, AP003419.2, AP003419.3, AP003467.1, AP003469.3,
AP003500.1, AP003555.1, AP003680.1, AP004609.1, AP004609.3, AP005120.1, AP005121.1, AP005131.3, AP005131.4, AP005137.2, AP005202.1, AP005203.1, AP005271.1, AP005328.1, AP005329.3, AP005901.2, AP006219.1, AP006295.1, AP006621.1, AP1AR, AP1B1, AP1G1, AP1G2, AP1M1, AP1S1,
AP2A1, AP2A2, AP2B1, AP2M1, AP2S1, AP3B1, AP3B2, AP3D1, AP3M1, AP3M2, AP3S1, AP3S2, AP4B1, AP4B1-AS1, AP4E1, AP4M1, AP4S1, AP5M1, AP5Z1, APAF1, APBA1, APBA2, APBA3, APBB2, APBB3,
APC, APC2, APCDD1L, APEH, APELA, APEX1, APEX2, APH1A, APH1B, API5, APIP, APLF, APLN, APLP1, APLP2, APOBEC3B, APOBEC3B-AS1, APOBEC3H, APOE, APOL2, APOL3, APOLD1, APOLTP, APOM, APOOL,
APP, APPBP2, APPL2, APRT, APTR, APTX, AQP3, AQP5, AQP5-AS1, AQR, ARAF, ARAP1, ARAP2, ARAP2-AS1, ARAP3, ARB2A, ARCN1, AREL1, ARF1, ARF3, ARF4, ARF6, ARFGAP2, ARFGEF1, ARFGEF2,
ARFGEF3, ARFIP1, ARFIP2, ARG2, ARGLU1, ARHGAP1, ARHGAP11A, ARHGAP11B-DT, ARHGAP15, ARHGAP17, ARHGAP18, ARHGAP19, ARHGAP19-SLIT1, ARHGAP21, ARHGAP22, ARHGAP23, ARHGAP24, ARHGAP25, ARHGAP26, ARHGAP27, ARHGAP28, ARHGAP31-AS1, ARHGAP32, ARHGAP33, ARHGAP39,
ARHGAP4, ARHGAP40, ARHGAP42, ARHGAP42-AS1, ARHGAP45, ARHGAP5, ARHGAP9, ARHGDIB, ARHGEF1, ARHGEF11, ARHGEF12, ARHGEF16, ARHGEF17, ARHGEF18, ARHGEF19, ARHGEF2, ARHGEF2-AS1, ARHGEF25, ARHGEF26, ARHGEF26-AS1, ARHGEF28, ARHGEF37, ARHGEF38, ARHGEF39, ARHGEF40,
ARHGEF7, ARHGEF7-AS2, ARHGEF9, ARID1A, ARID1B, ARID2, ARID3A, ARID3B, ARID4A, ARID4B, ARID5A, ARID5B, ARIH1, ARIH2, ARK2C, ARK2N, ARL1, ARL11, ARL13B, ARL14, ARL14EP, ARL14EPL, ARL16, ARL2, ARL2-SNX15,
ARL2BP, ARL3, ARL4A, ARL4C, ARL4D, ARL5A, ARL5B, ARL5C, ARL6, ARL6IP1, ARL6IP5, ARL6IP6, ARL8B, ARLN, ARMC1, ARMC10, ARMC2, ARMC3, ARMC5, ARMC6, ARMC7, ARMC8, ARMC9, ARMCX5, ARMCX5-GPRASP2,
ARMH1, ARMH2, ARMH3, ARMH4, ARNT, ARNT2, ARNT2-DT, ARPC1A, ARPC1B, ARPC1BP1, ARPC2, ARPC3, ARPC4, ARPC4-TTLL3, ARPC5, ARPC5L, ARPIN, ARPIN-AP3S2, ARPP19, ARPP21, ARPP21-AS1, ARRB1, ARRB2, ARRDC1, ARRDC1-AS1,
ARRDC3, ARRDC3-AS1, ARRDC4, ARSB, ARSD, ARSJ, ARSK, ARSL, ART3, ART5, ARTN, ARV1, ARVCF, ARX, ASAH1, ASAH2B, ASAP1, ASAP2, ASAP3, ASB1, ASB13, ASB15, ASB15-AS1, ASB16-AS1, ASB2,
ASB6, ASB7, ASB8, ASCC1, ASCC2, ASCC3, ASCL1, ASF1A, ASF1B, ASGR2, ASH1L, ASH2L, ASIC1, ASIC2, ASIC3, ASL, ASNS, ASNSD1, ASNSP3, ASPH, ASPHD2, ASPM, ASPSCR1, ASRGL1, ASS1,
ASTE1, ASXL1, ASXL2, ASXL3, ASZ1, ATAD1, ATAD2, ATAD2B, ATAD3A, ATAD3B, ATAD5, ATAT1, ATCAY, ATE1, ATF2, ATF3, ATF4, ATF5, ATF6, ATF6-DT, ATF6B, ATF7, ATF7-NPFF, ATF7IP, ATF7IP2,
ATG10, ATG101, ATG12, ATG14, ATG16L1, ATG16L2, ATG2A, ATG2B, ATG3, ATG4A, ATG4B, ATG4C, ATG5, ATG7, ATG9A, ATG9B, ATIC, ATL1, ATL2, ATM, ATMIN, ATN1, ATOH1, ATOH8, ATOSA,
ATOSB, ATOX1, ATP10A, ATP11A, ATP11B, ATP11C, ATP12A, ATP13A1, ATP13A2, ATP13A3, ATP13A4, ATP1A1, ATP1A2, ATP1A4, ATP1B1, ATP1B2, ATP1B3, ATP23, ATP2A2, ATP2A3, ATP2B1, ATP2B1-AS1, ATP2B4, ATP2C1, ATP5F1A,
ATP5F1B, ATP5F1C, ATP5F1D, ATP5F1E, ATP5IF1, ATP5MC1, ATP5MC2, ATP5MC3, ATP5ME, ATP5MF, ATP5MF-PTCD1, ATP5MFP7, ATP5MG, ATP5MGP3, ATP5MGP7, ATP5MJ, ATP5MK, ATP5PB, ATP5PD, ATP5PF, ATP5PO, ATP6AP1, ATP6AP1-DT, ATP6AP2, ATP6V0A1,
ATP6V0A2, ATP6V0A4, ATP6V0B, ATP6V0C, ATP6V0CP3, ATP6V0D1, ATP6V0D1-DT, ATP6V0D2, ATP6V0E1, ATP6V0E1P1, ATP6V0E2-AS1, ATP6V1A, ATP6V1B2, ATP6V1C1, ATP6V1D, ATP6V1E1, ATP6V1E2, ATP6V1F, ATP6V1G1, ATP6V1G2, ATP6V1G2-DDX39B, ATP6V1H, ATP7B, ATP8A1, ATP8B1,
ATP8B1-AS1, ATP8B2, ATP8B3, ATP8B4, ATP8B5P, ATP9B, ATPAF1, ATPAF2, ATPSCKMT, ATR, ATRAID, ATRN, ATRNL1, ATRX, ATXN1, ATXN10, ATXN1L, ATXN2, ATXN2-AS, ATXN2L, ATXN7, ATXN7L1, ATXN7L3B, AUH, AUP1,
AURKA, AURKAIP1, AUTS2, AVEN, AVIL, AVPI1, AXDND1, AXIN1, AXIN2, AXL, AZIN1, AZIN2, B2M, B3GALNT1, B3GALNT2, B3GALT2, B3GALT4, B3GALT5, B3GALT6, B3GALT9, B3GAT1-DT, B3GAT3, B3GNT5, B4GALNT1, B4GALNT2,
B4GALNT3, B4GALT1-AS1, B4GALT3, B4GALT4, B4GALT5, B4GALT7, B4GAT1, B4GAT1-DT, B9D1, B9D2, BAALC, BAAT, BABAM1, BABAM2, BACC1, BACE1, BACH2, BAG3, BAG5, BAG6, BAHCC1, BAHD1, BAIAP2, BAIAP2-DT, BAIAP2L1,
BAIAP3, BAK1, BAMBI, BANCR, BANF1, BANK1, BANP, BAP1, BARD1, BARHL1, BARX2, BASP1, BATF, BATF3, BAX, BAZ1A, BAZ1A-AS1, BAZ1B, BAZ2A, BAZ2B, BAZ2B-AS1, BBC3, BBIP1, BBOF1, BBOX1,
BBS1, BBS10, BBS12, BBS2, BBS4, BBS5, BBS7, BBS7-DT, BBS9, BBX, BCAN, BCAN-AS2, BCAP29, BCAR1, BCAR3, BCAS2, BCAS3, BCAT1, BCAT2, BCCIP, BCDIN3D, BCHE, BCKDHA, BCKDHB, BCKDK,
BCL10, BCL11A, BCL11B, BCL2, BCL2L1, BCL2L11, BCL2L12, BCL2L13, BCL2L14, BCL2L2, BCL2L2-PABPN1, BCL3, BCL6, BCL6B, BCL7B, BCL9, BCL9L, BCLAF1, BCLAF3, BCO1, BCO2, BCOR, BCORL1, BCR, BCRP8,
BCRP9, BCS1L, BCYRN1, BDH1, BDH2, BDKRB2, BDNF, BDNF-AS, BECN1, BEND3, BEND5, BEND6, BEND7, BEST1, BEST3, BET1, BET1L, BEX2, BEX3, BEX4, BFAR, BFSP1, BHLHE22, BHLHE40, BHLHE40-AS1,
BHLHE41, BICD1, BICD1-AS1, BICD2, BICDL2, BICRAL, BIK, BIN1, BIN3, BIRC2, BIRC3, BIRC5, BISPR, BIVM, BKGD, BLACE, BLCAP, BLM, BLMH, BLNK, BLOC1S1, BLOC1S2, BLOC1S3, BLOC1S4, BLOC1S5,
BLOC1S5-TXNDC5, BLOC1S6, BLTP1, BLTP2, BLTP3A, BLTP3B, BLTP3B-DT, BLVRB, BLZF1, BMAL1, BMAL2, BMERB1, BMF, BMI1, BMP2K, BMP2K-DT, BMP4, BMP5, BMP6, BMPR1A, BMPR1AP1, BMPR1B, BMPR2, BMS1, BMS1P4,
BMS1P4-AGAP5, BNC2, BNIP1, BNIP2, BNIP3L, BNIP3P14, BNIP3P25, BOD1, BOD1L1, BOLA1, BOLA3, BOLA3-DT, BOP1, BORA, BORCS5, BORCS7, BORCS8, BPGM, BPHL, BPIFB4, BPIFC, BPNT1, BPTF, BRAF, BRAP,
BRAT1, BRCA1, BRCA2, BRD1, BRD10, BRD2, BRD3, BRD3OS, BRD7P7, BRD8, BRD9, BRF1, BRF2, BRI3, BRI3BP, BRINP2, BRINP3, BRINP3-DT, BRIP1, BRIX1, BRK1, BRME1, BRMS1, BRMS1L, BROX
